microRNA set: mitochondrial respiratory chain complex I assembly (GO:0032981)
Species: Mus musculus
Database: miEAA, GO Annotations indirect mature

microRNAs (33):
- mmu-miR-5098
- mmu-miR-5125
- mmu-miR-935
- mmu-miR-3085-3p
- mmu-miR-1966-5p
- mmu-miR-568
- mmu-miR-1896
- mmu-miR-466q
- mmu-miR-423-3p
- mmu-miR-1943-5p
- mmu-miR-541-5p
- mmu-miR-3064-5p
- mmu-miR-301b-3p
- mmu-miR-665-3p
- mmu-miR-3110-5p
- mmu-miR-5101
- mmu-miR-873a-5p
- mmu-miR-216b-5p
- mmu-miR-467f
- mmu-miR-374c-5p
- mmu-miR-3063-3p
- mmu-miR-1971
- mmu-miR-3082-5p
- mmu-miR-129-2-3p
- mmu-miR-129-1-3p
- mmu-miR-362-3p
- mmu-miR-329-3p
- mmu-miR-17-5p
- mmu-miR-1981-5p
- mmu-miR-124-3p
- mmu-miR-340-5p
- mmu-miR-466f-3p
- mmu-miR-669c-3p
